Organism: Danio rerio
Source: ZFIN single-gene phenotypes, by affected structure or process
Aspect: zebrafish anatomy

Genes whose perturbation gives this phenotype (78):
- myo18ab (myosin XVIIIA b): (spatial pattern) WT + MO1-myo18ab ZDB-PUB-140828-5; (spatial pattern) WT + MO1-myo18ab ZDB-PUB-161110-16; (irregular spatial pattern) WT + MO1-myo18ab ZDB-PUB-140828-5
- tgfbr3 (transforming growth factor, beta receptor III): (blurry) y1Tg + MO2-tgfbr3 ZDB-PUB-150716-3
- myo18b (myosin XVIIIB): (decreased distribution) myo18b<i230/i230> (AB) ZDB-PUB-161124-8; (decreased distribution) myo18b<to27c/to27c> (AB) ZDB-PUB-161124-8
- socs4 (suppressor of cytokine signaling 4): (curved) WT + MO1-socs4 ZDB-PUB-220226-8
- unm_t30211: (decreased amount) unm_t30211<t30211> (TU) ZDB-PUB-060606-1
- foxd5 (forkhead box D5): (disorganized) WT + MO1-foxd5 ZDB-PUB-091023-32; (irregular spatial pattern) WT + MO1-foxd5 ZDB-PUB-091023-32
- ripply1 (ripply transcriptional repressor 1): (absent) TL + MO1-ripply1 ZDB-PUB-051214-10; (spatial pattern) ripply1<kt1032/kt1032> ZDB-PUB-180609-15; (morphology) ripply1<sud101/sud101> ZDB-PUB-180609-15; 8 more
- stat5a (signal transducer and activator of transcription 5a): (shape) WT + MO2-stat5a ZDB-PUB-090217-41
- kcnh1b (potassium voltage-gated channel subfamily H member 1b): (inconspicuous) AB/TU + MO1-kcnh1b ZDB-PUB-120830-39
- grna (granulin a): (shape) ml2Tg + MO4-grna ZDB-PUB-170331-2
- bbs4 (Bardet-Biedl syndrome 4): (amorphous) WT + MO4-bbs4 ZDB-PUB-140513-226; (amorphous) WT + MO1-bbs4 ZDB-PUB-051214-11
- mir206-2 (microRNA 206-2): (morphology) AB + MO3-mir206-2 ZDB-PUB-170714-14; (epithelial cell morphology) AB + MO3-mir206-2 ZDB-PUB-170714-14; (centrosome spatial pattern) AB + MO3-mir206-2 ZDB-PUB-170714-14; 4 more
- mef2aa (myocyte enhancer factor 2aa): (posterior region surface feature shape) AB + MO1-mef2aa ZDB-PUB-050823-2; (posterior region surface feature shape) AB + MO2-mef2aa ZDB-PUB-050823-2
- cxcr4a (C-X-C motif chemokine receptor 4a): (mesenchymal to epithelial transition decreased occurrence) AB + MO2-cxcr4a ZDB-PUB-170714-14; (centrosome spatial pattern) AB + MO2-cxcr4a ZDB-PUB-170714-14; (epithelial cell morphology) AB + MO2-cxcr4a ZDB-PUB-170714-14; 2 more
- agrn (agrin): (morphology) WT + MO1-agrn ZDB-PUB-061205-2
- dhfr (dihydrofolate reductase): (degenerate) WT + MO1-dhfr + MO3-dhfr ZDB-PUB-111129-31
- thbs4b (thrombospondin 4b): (muscle tendon junction morphology) WT + MO1-thbs4b + MO1-tp53 ZDB-PUB-140620-9
- itga5 (integrin subunit alpha 5): (malformed) itga5<tbfe1/tbfe1> ZDB-PUB-121206-14; (malformed) itga5<tbfe2/tbfe2> ZDB-PUB-121206-14
- snai1b (snail family zinc finger 1b): (morphology) AB + MO1-snai1b ZDB-PUB-140513-279
- mibp2 (muscle-specific beta 1 integrin binding protein 2): (shape) WT + MO1-mibp2 + MO2-mibp2 ZDB-PUB-100625-14
- flncb (filamin C, gamma b (actin binding protein 280)): (myosin complex aggregated) flncb<p1cpej/p1cpej> (AB/TU) ZDB-PUB-120702-19
- myf6 (myogenic factor 6): (amorphous) WT + MO2-myf6 + MO3-myf6 ZDB-PUB-080306-21; (amorphous) WT + MO1-myf6 ZDB-PUB-080306-21; (amorphous) WT + MO4-myf6 ZDB-PUB-080306-21
- unm_t30697: (decreased amount) unm_t30697<t30697> (TU) ZDB-PUB-060606-1
- tm4sf5 (transmembrane 4 L six family member 5): (incomplete structure) WT + MO1-tm4sf5 ZDB-PUB-140605-1; (hypoplastic) WT + MO1-tm4sf5 ZDB-PUB-140605-1
- arhgef28a (Rho guanine nucleotide exchange factor 28a): (spatial pattern) WT + MO1-arhgef28a ZDB-PUB-161110-16
- gan (gigaxonin): (spatial pattern) AB + MO1-gan ZDB-PUB-190911-9
- unm_t30151: (absent) unm_t30151<t30151> (TU) ZDB-PUB-060606-1
- lurap1 (leucine rich adaptor protein 1): (spatial pattern) WT + MO1-lurap1 ZDB-PUB-161110-16
- tnfsf18 (TNF superfamily member 18): (irregular spatial pattern) WT + MO2-tnfsf18 ZDB-PUB-090716-24
- her1 (hairy-related 1): (absent) her1<hu2124/hu2124> ZDB-PUB-120702-50
- gon4lb (gon-4 like b): (amorphous) gon4lb<tu24/tu24> ZDB-PUB-100105-1
- arl6ip1 (ARL6 interacting reticulophagy regulator 1): (irregular spatial pattern) AB + MO1-arl6ip1 ZDB-PUB-090105-14
- itga7 (integrin subunit alpha 7): (U-shaped) WT + MO1-itga7 ZDB-PUB-080429-10
- mapk14a (mitogen-activated protein kinase 14a): (U-shaped) twu3Tg + MO1-mapk14a ZDB-PUB-101222-33
- blzf1 (basic leucine zipper nuclear factor 1): (spatial pattern) WT + MO1-blzf1 ZDB-PUB-161110-16
- fkrp (fukutin related protein): (U-shaped) AB + MO1-fkrp ZDB-PUB-080515-15
- pomt1 (protein-O-mannosyltransferase 1): (curvature) WT + MO1-pomt1 ZDB-PUB-100518-14
- ptpn21 (protein tyrosine phosphatase non-receptor type 21): (irregular spatial pattern) WT + MO1-ptpn21 ZDB-PUB-071001-19
- mib1 (MIB E3 ubiquitin protein ligase 1): (morphology) mib1<ta52b/ta52b> ZDB-PUB-970210-17
- atoh8 (atonal bHLH transcription factor 8): (deformed) AB + MO1-atoh8 + MO5-tp53 ZDB-PUB-100614-28; (deformed) AB + MO2-atoh8 + MO5-tp53 ZDB-PUB-100614-28
- kcnh1a (potassium voltage-gated channel subfamily H member 1a): (inconspicuous) AB/TU + MO1-kcnh1a ZDB-PUB-120830-39
- unm_t30616: (decreased amount) unm_t30616<t30616> (TU) ZDB-PUB-060606-1
- psenen (presenilin enhancer, gamma-secretase subunit): (amorphous) WT + MO1-psenen ZDB-PUB-060210-19
- unm_t30343: (spatial pattern) unm_t30343<t30343> (TU) ZDB-PUB-060606-1
- unm_t30614: (decreased amount) unm_t30614<t30614> (TU) ZDB-PUB-060606-1
- matn1 (matrilin 1): (deformed) WT + MO3-matn1 ZDB-PUB-140123-12
- obscnb (obscurin, cytoskeletal calmodulin and titin-interacting RhoGEF b): (blurry) WT + MO2-obscnb ZDB-PUB-120106-16
- notch1a (notch receptor 1a): (morphology) notch1a<hi3263Tg/hi3263Tg> ZDB-PUB-040708-1; (incomplete structure) notch1a<b420/b420> (AB) ZDB-PUB-010813-2; (morphology) notch1a<b420/b420> (AB) ZDB-PUB-010813-2
- ccdc28b (coiled-coil domain containing 28B): (amorphous) WT + MO1-ccdc28b ZDB-PUB-051214-11; (morphology) WT + MO1-ccdc28b ZDB-PUB-051214-11
- dstyk (dual serine/threonine and tyrosine protein kinase): (disorganized) dstyk<cq75/cq75>; cq81Tg (AB) ZDB-PUB-200128-2
- hmgcra (3-hydroxy-3-methylglutaryl-CoA reductase a): (morphology) WT + MO1-hmgcra + MO2-hmgcra ZDB-PUB-071118-40
- mkks (MKKS centrosomal shuttling protein): (amorphous) WT + MO1-mkks ZDB-PUB-051214-11
- chd7 (chromodomain helicase DNA binding protein 7): (malformed) AB + MO1-chd7 ZDB-PUB-120301-9
- ccsapb (centriole, cilia and spindle associated protein b): (disorganized) AB + MO1-ccsapb + MO4-tp53 ZDB-PUB-120412-14
- unm_t30152: (spatial pattern) unm_t30152<t30152> (TU) ZDB-PUB-060606-1
- unm_t30617: (decreased amount) unm_t30617<t30617> (TU) ZDB-PUB-060606-1
- ofd1 (OFD1 centriole and centriolar satellite protein): (amorphous) WT + MO1-ofd1 ZDB-PUB-140513-226
- supt6h (SPT6 homolog, histone chaperone and transcription elongation factor): (degenerate) supt6h<sbu2/sbu2> ZDB-PUB-070629-6
- cdh2 (cadherin 2, type 1, N-cadherin (neuronal)): (amorphous) cdh2<m117/m117> ZDB-PUB-071210-3; (amorphous) cdh2<m117/+>; cdh2<p79emcf/+> ZDB-PUB-071210-3
- foxd3 (forkhead box D3): (irregular spatial pattern) WT + MO1-foxd3 ZDB-PUB-060105-21
- flnca (filamin C, gamma a (actin binding protein 280)): (myosin complex aggregated) WT + MO1-flnca ZDB-PUB-120702-19
- unm_t30210: (spatial pattern) unm_t30210<t30210> (TU) ZDB-PUB-060606-1
- ap1m3 (adaptor related protein complex 1 subunit mu 3): (malformed) AB + MO1-ap1m3 ZDB-PUB-131115-9
- unm_t30212: (increased amount) unm_t30212<t30212> (TU) ZDB-PUB-060606-1
- bbs1 (Bardet-Biedl syndrome 1): (amorphous) WT + MO4-bbs1 ZDB-PUB-140513-226
- dlc (deltaC): (irregular spatial pattern) dlc<to202/to202> ZDB-PUB-970210-13; (deformed) WT + MO7-dlc + MO8-dlc ZDB-PUB-080429-6
- unm_t30573: (decreased amount) unm_t30573<t30573> (TU) ZDB-PUB-060606-1
- tbx16 (T-box transcription factor 16): (morphology) tbx16<hi2109Tg/hi2109Tg> ZDB-PUB-040708-1
- ttc8 (tetratricopeptide repeat domain 8): (amorphous) TL + MO3-ttc8 ZDB-PUB-100726-9
- coasy (Coenzyme A synthase): (structure) AB + MO1-coasy ZDB-PUB-161129-5
- rhoab (ras homolog gene family, member Ab): (hypoplastic) WT + MO1-rhoab ZDB-PUB-050718-9; (hypoplastic) WT + MO2-rhoab ZDB-PUB-050718-9
- unm_t30615: (decreased amount) unm_t30615<t30615> (TU) ZDB-PUB-060606-1
- taf3 (TAF3 RNA polymerase II, TATA box binding protein (TBP)-associated facto): (morphology) WT + MO1-taf3 ZDB-PUB-170214-197
- tbx6 (T-box transcription factor 6): (irregular spatial pattern) tbx6<te314a/te314a> ZDB-PUB-970210-13; (morphology) tbx6<ti1/ti1>; i106Tg ZDB-PUB-180927-10; (spatial pattern) tbx6<sud102/sud102> ZDB-PUB-190826-12; 14 more
- unm_t30294: (irregular spatial pattern) unm_t30294<t30294> (TU) ZDB-PUB-060606-1
- lama4 (laminin subunit alpha 4): (shape) WT + MO1-lama4 ZDB-PUB-080429-10
- myo18aa (myosin XVIIIAa): (spatial pattern) WT + MO1-myo18aa ZDB-PUB-140828-5; (irregular spatial pattern) WT + MO1-myo18aa ZDB-PUB-140828-5
- dmd (dystrophin): (absent) WT + MO1-dmd + MO6-dmd ZDB-PUB-180206-10; (absent) dmd<ta222a/ta222a>; pc4Tg ZDB-PUB-180206-10

Phenotype: somite border
Anatomical surface separating somites.
Identifier: ZFA:0001462
Synonyms: somite border cell
Parent terms: is a anatomical entity; is a anatomical surface; part of somite
